mesodermal cell fate specification
Danio rerio, ZFIN single-gene phenotypes, by affected structure or process

The cell fate determination process in which a cell becomes capable of differentiating autonomously into a mesoderm cell in an environment that is neutral with respect to the developmental pathway; upon specification, the cell fate can be reversed.

Identifier: GO:0007501
Synonyms: mesoderm cell fate specification
Parent terms: is a cell fate specification; part of mesodermal cell fate commitment
Child terms with annotated genes: axial mesodermal cell fate specification (2)
Aspect: biological process

Genes whose perturbation gives this phenotype (2):
- klf2b (KLF transcription factor 2b): (increased process quality) AB/TL + MO1-klf2b ZDB-PUB-131218-14
- klf2a (KLF transcription factor 2a): (increased process quality) AB/TL + MO1-klf2a ZDB-PUB-131218-14

Further genes annotated to more specific terms (2):
- foxh1 (forkhead box H1)
- tcf7l1a (transcription factor 7 like 1a)
